Gene list: PMC7346338-12885 2020 7061 MOESM1 ESM.docx-1-TP53 TP53
Species: Homo sapiens
Database: Enrichr library Rummagene transcription factors
Study: PMC7346338
Set type: gene sets mined from supplementary tables of open-access papers
Resource: https://rummagene.com/

Genes (21):
- U2AF1 (U2 small nuclear RNA auxiliary factor 1)
- TSC1 (TSC complex subunit 1)
- WT1 (WT1 transcription factor)
- BIRC8 (baculoviral IAP repeat containing 8)
- TYK2 (tyrosine kinase 2)
- YES1 (YES proto-oncogene 1, Src family tyrosine kinase)
- UGT1A1 (UDP glucuronosyltransferase family 1 member A1)
- ZNF703 (zinc finger protein 703)
- WEE1 (WEE1 G2 checkpoint kinase)
- XIAP (X-linked inhibitor of apoptosis)
- ZNF750 (zinc finger protein 750)
- TSC2 (TSC complex subunit 2)
- TPMT (thiopurine S-methyltransferase)
- CCN6 (cellular communication network factor 6)
- WEE2 (WEE2 oocyte meiosis inhibiting kinase)
- TSHR (thyroid stimulating hormone receptor)
- XPO1 (exportin 1)
- VHL (von Hippel-Lindau tumor suppressor)
- ZNF217 (zinc finger protein 217)
- VEGFA (vascular endothelial growth factor A)
- ZBTB2 (zinc finger and BTB domain containing 2)
